aromatic-amino-acid:glyoxylate transaminase activity
Bos taurus, Gene Ontology annotations

Catalysis of the reaction: an aromatic L-alpha-amino acid + glyoxylate = an aromatic oxo-acid + glycine.

Identifier: GO:0047313
Synonyms: aromatic-amino-acid-glyoxylate aminotransferase activity; aromatic-amino-acid-glyoxylate transaminase activity
Parent terms: is a amino acid transaminase activity
Aspect: molecular function
Evidence codes: IEA electronic annotation

Genes annotated directly (1):
- AADAT (aminoadipate aminotransferase): enables, IEA
